protein methylesterase activity
Canis lupus familiaris, Gene Ontology annotations

Catalysis of the reaction: protein amino acid methyl ester + H2O = protein amino acid + methanol.

Identifier: GO:0051723
Synonyms: protein carboxylic ester hydrolase activity
Parent terms: is a carboxylic ester hydrolase activity; is a catalytic activity, acting on a protein
Aspect: molecular function
Evidence codes: IBA biological aspect of ancestor; IEA electronic annotation

Genes annotated directly (1):
- PPME1 (protein phosphatase methylesterase 1): enables, IEA; IBA
